Phenotype: abnormally decreased thickness of myocardium
Species: Xenopus laevis
Database: Xenbase phenotype annotations
Description: Abnormal(ly) decreased thickness of myocardium (Temporary definition).
Identifier: XPO:0115358

Genes whose perturbation gives this phenotype (2):
- celf1.L (CUGBP Elav-like family member 1 L homeolog): morpholino injection PMID:27144987
- celf1.S (CUGBP Elav-like family member 1 S homeolog): morpholino injection PMID:27144987
